Organism: Homo sapiens
Source: LncTarD

Targets, other relation (1):
- miR-296-5p: Gastric cancer, sponge, tumorigenesis(-); PMID 32712234

Regulator (lncRNA or gene): PSMC3 (proteasome 26S subunit, ATPase 3)
